# meningitis

Organism: Homo sapiens
Source: Harmonizome dataset GeneRIF Biological Term Annotations
Set type: biological term
Association: gene-biological term associations from literature-supported statements describing functions of genes
Measurement: association by literature curation

Meningitis is a nervous system infectious disease characterized as an inflammation of the pia-arachnoid meninges. It can be caused by growth of bacteria, fungi, or parasites within the subarachnoid space or by the growth of bacteria or viruses within the meningeal or ependymal cells. Meningitis is a diffuse infection caused by a variety of different agents. (Human Disease Ontology, DOID_9471)

Genes (60):
- AADAT (aminoadipate aminotransferase)
- ADA (adenosine deaminase)
- ADRB2 (adrenoceptor beta 2)
- ALOX5 (arachidonate 5-lipoxygenase)
- AQP4 (aquaporin 4)
- ARRB2 (arrestin beta 2)
- B2M (beta-2-microglobulin)
- C3 (complement C3)
- C5 (complement C5)
- CARD8 (caspase recruitment domain family member 8)
- CASP3 (caspase 3)
- CCL20 (C-C motif chemokine ligand 20)
- CHI3L1 (chitinase 3 like 1)
- CXCL13 (C-X-C motif chemokine ligand 13)
- CXCL5 (C-X-C motif chemokine ligand 5)
- CXCL8 (C-X-C motif chemokine ligand 8)
- EGFR (epidermal growth factor receptor)
- ENO2 (enolase 2)
- EZR (ezrin)
- FAIM2 (Fas apoptotic inhibitory molecule 2)
- FN1 (fibronectin 1)
- GBP1 (guanylate binding protein 1)
- GLCCI1 (glucocorticoid induced 1)
- HGF (hepatocyte growth factor)
- HLA-DRB1 (major histocompatibility complex, class II, DR beta 1)
- ICAM1 (intercellular adhesion molecule 1)
- IFNG (interferon gamma)
- IL10 (interleukin 10)
- IL17A (interleukin 17A)
- IL1A (interleukin 1 alpha)
- IL1B (interleukin 1 beta)
- IL1R2 (interleukin 1 receptor type 2)
- LCN2 (lipocalin 2)
- MBL2 (mannose binding lectin 2)
- MDK (midkine)
- MIF (macrophage migration inhibitory factor)
- MMP2 (matrix metallopeptidase 2)
- MMP9 (matrix metallopeptidase 9)
- MPO (myeloperoxidase)
- NLRP1 (NLR family pyrin domain containing 1)
- NOS1 (nitric oxide synthase 1)
- NOS2 (nitric oxide synthase 2)
- NOS3 (nitric oxide synthase 3)
- NOTCH1 (notch receptor 1)
- PLAU (plasminogen activator, urokinase)
- PRKCA (protein kinase C alpha)
- PTK2 (protein tyrosine kinase 2)
- SERPINE1 (serpin family E member 1)
- TIMP1 (TIMP metallopeptidase inhibitor 1)
- TIMP2 (TIMP metallopeptidase inhibitor 2)
- TIRAP (TIR domain containing adaptor protein)
- TLR2 (toll like receptor 2)
- TLR4 (toll like receptor 4)
- TLR9 (toll like receptor 9)
- TNF (tumor necrosis factor)
- TNFSF10 (TNF superfamily member 10)
- TNFSF13 (TNF superfamily member 13)
- TNFSF13B (TNF superfamily member 13b)
- VEGFA (vascular endothelial growth factor A)
- YWHAB (tyrosine 3-monooxygenase/tryptophan 5-monooxygenase activation protein beta)
